# ABarapapaapp

Organism: Caenorhabditis elegans
Source: WormBase anatomy annotations

embryonic cell

Genes expressed here (3):
- egl-18 (Putative transcription factor egl-18): WBPaper00004833
- elt-6 (Transcription factor elt-6): WBPaper00004833
- hcp-3 (Histone H3-like centromeric protein hcp-3): uncertain, WBPaper00005281

Identifier: WBbt:0006602
Parent terms: is a apoptotic cell; is a embryonic cell
